Organism: Danio rerio
Source: Gene Ontology annotations
Aspect: molecular function
Evidence codes: IBA biological aspect of ancestor; IEA electronic annotation

Genes annotated directly (3):
- desi2 (desumoylating isopeptidase 2): enables, IBA
- eif3f (eukaryotic translation initiation factor 3, subunit F): enables, IEA
- josd2 (Josephin domain containing 2): enables, IEA

Further genes annotated to more specific terms (82):
- alg13 (ALG13 UDP-N-acetylglucosaminyltransferase subunit)
- atxn3 (ataxin 3)
- bap1
- brcc3 (BRCA1/BRCA2-containing complex, subunit 3)
- cops5 (COP9 signalosome subunit 5)
- cyld
- cyld2 (cylindromatosis (turban tumor syndrome) 2)
- cyld3 (cylindromatosis (turban tumor syndrome) 3)
- cyldl (cylindromatosis (turban tumor syndrome), like)
- eif3ha (eukaryotic translation initiation factor 3, subunit H, a)
- eif3hb (eukaryotic translation initiation factor 3, subunit H, b)
- lmo7b (LIM domain 7b)
- mindy1
- mindy2
- mindy3
- mindy4
- mindy4b (MINDY family member 4B)
- mpnd (MPN domain containing)
- mysm1 (Myb-like, SWIRM and MPN domains 1)
- otub1b
- otud1
- otud4
- otud5a
- otud5b
- otud6b
- otud7a
- otud7b
- otulinb
- stambpa (STAM binding protein a)
- stambpb (STAM binding protein b)
- stambpl1 (STAM binding protein-like 1)
- tnfaip3 (tumor necrosis factor, alpha-induced protein 3)
- usp10 (ubiquitin specific peptidase 10)
- usp11 (ubiquitin specific peptidase 11)
- usp12a (ubiquitin specific peptidase 12a)
- usp12b (ubiquitin specific peptidase 12b)
- usp13 (ubiquitin specific peptidase 13)
- usp15 (ubiquitin specific peptidase 15)
- usp16 (ubiquitin specific peptidase 16)
- usp18 (ubiquitin specific peptidase 18)
- usp19 (ubiquitin specific peptidase 19)
- usp20 (ubiquitin specific peptidase 20)
- usp21 (ubiquitin specific peptidase 21)
- usp22 (ubiquitin specific peptidase 22)
- usp24 (ubiquitin specific peptidase 24)
- usp25 (ubiquitin specific peptidase 25)
- usp28 (ubiquitin specific peptidase 28)
- usp2a (ubiquitin specific peptidase 2a)
- usp2b (ubiquitin specific peptidase 2b)
- usp3 (ubiquitin specific peptidase 3)
- usp30 (ubiquitin specific peptidase 30)
- usp31 (ubiquitin specific peptidase 31)
- usp32 (ubiquitin specific peptidase 32)
- usp33 (ubiquitin specific peptidase 33)
- usp34 (ubiquitin specific peptidase 34)
- usp36 (ubiquitin specific peptidase 36)
- usp37 (ubiquitin specific peptidase 37)
- usp38 (ubiquitin specific peptidase 38)
- usp4 (ubiquitin specific peptidase 4)
- usp40 (ubiquitin specific peptidase 40)
- usp42 (ubiquitin specific peptidase 42)
- usp43a (ubiquitin specific peptidase 43a)
- usp43b (ubiquitin specific peptidase 43b)
- usp44 (ubiquitin specific peptidase 44)
- usp45 (ubiquitin specific peptidase 45)
- usp46 (ubiquitin specific peptidase 46)
- usp47 (ubiquitin specific peptidase 47)
- usp48 (ubiquitin specific peptidase 48)
- usp49 (ubiquitin specific peptidase 49)
- usp5 (ubiquitin specific peptidase 5 (isopeptidase T))
- usp53a (ubiquitin specific peptidase 53a)
- usp53b (ubiquitin specific peptidase 53b)
- usp54a (ubiquitin specific peptidase 54a)
- usp54b (ubiquitin specific peptidase 54b)
- usp7 (ubiquitin specific peptidase 7 (herpes virus-associated))
- usp8 (ubiquitin specific peptidase 8)
- usp9 (ubiquitin specific peptidase 9)
- vcpip1 (valosin containing protein (p97)/p47 complex interacting protein 1)
- yod1
- zranb1a (zinc finger, RAN-binding domain containing 1a)
- zranb1b (zinc finger, RAN-binding domain containing 1b)
- zup1 (zinc finger containing ubiquitin peptidase 1)

GO term: deubiquitinase activity
An isopeptidase activity that cleaves ubiquitin from a target protein to which it is conjugated.
Identifier: GO:0101005
Synonyms: ubiquitinyl hydrolase activity
Parent terms: is a ubiquitin-like protein peptidase activity
Child terms with annotated genes: cysteine-type deubiquitinase activity (76); K63-linked deubiquitinase activity (9); metal-dependent deubiquitinase activity (10); histone deubiquitinase activity (3); K48-linked deubiquitinase activity (5)
